GO term: phosphoglycolate phosphatase activity
Species: Candida parapsilosis CDC317
Database: Gene Ontology annotations
Description: Catalysis of the reaction: 2-phosphoglycolate + H2O = glycolate + phosphate.
Identifier: GO:0008967
Parent terms: is a phosphatase activity
Aspect: molecular function
Evidence codes: IDA direct assay

Genes annotated directly (1):
- PHO15 (4-nitrophenylphosphatase): enables, IDA PMID:30304493
